# Heinz body anemia

Organism: Mus musculus
Source: Alliance of Genome Resources disease annotations
Evidence codes: IEA electronic annotation

A congenital nonspherocytic hemolytic anemia characterized by nonspherocytic hemolytic anemia of Dacie type I with Heinz bodies seen in erythrocytes after splenectomy that has material basis in heterozygous mutation in the HBA1, HBA2 or HBB genes on chromosome 11p15.4, 16p13.3, and 16p13.3, respectively.

Associated genes (8):
- Gsr (glutathione reductase): marker via orthology, IEA based on GSR (Hsa)
- Hba-a1 (hemoglobin alpha, adult chain 1): implicated via orthology, IEA based on HBA1 (Hsa), HBA2 (Hsa)
- Hba-a2 (hemoglobin alpha, adult chain 2): implicated via orthology, IEA based on HBA1 (Hsa), HBA2 (Hsa)
- Hbb-b1 (hemoglobin, beta adult major chain): implicated via orthology, IEA based on HBB (Hsa)
- Hbb-b2 (hemoglobin, beta adult minor chain): implicated via orthology, IEA based on HBB (Hsa)
- Hbb-bh2 (hemoglobin beta, bh2): implicated via orthology, IEA based on HBB (Hsa)
- Hbb-bs (hemoglobin, beta adult s chain): implicated via orthology, IEA based on HBB (Hsa)
- Hbb-bt (hemoglobin, beta adult t chain): implicated via orthology, IEA based on HBB (Hsa)

Identifier: DOID:0111363
Synonyms: Heinz Body Anemias; Heinz Body Hemolytic Anemia
Parent terms: is a autosomal dominant disease; is a congenital nonspherocytic hemolytic anemia
